Organism: Homo sapiens
Source: Rat Genome Database disease ontology annotations
Evidence codes: EXP inferred from experiment; IAGP association of genotype and phenotype

Genes annotated directly (1):
- KRT5 (keratin 5): EXP from CTD; IAGP from ClinVar; IAGP from OMIM; 1 more

Disease: Epidermolysis Bullosa Simplex 2E with Migratory Circinate Erythema
Identifier: DOID:9008678
Synonyms: EBS2E; epidermolysis bullosa simplex with migratory circinate erythema
Parent terms: is a epidermolysis bullosa simplex; is a Erythema
